# GSK2186269A

Organism: Homo sapiens
Source: DSigDB
Evidence: kinase inhibitor profiling, GSK panel

Targets (7):
- ALK (ALK receptor tyrosine kinase): 9.96% of control activity at 0.1uM; 14.68% of control activity at 1uM
- FER (FER tyrosine kinase): 14.77% of control activity at 1uM
- IGF1R (insulin like growth factor 1 receptor): -3.28% of control activity at 0.1uM; 1.61% of control activity at 1uM
- INSR (insulin receptor): 7.0% of control activity at 0.1uM; 8.98% of control activity at 1uM
- INSRR (insulin receptor related receptor): 9.72% of control activity at 1uM
- LTK (leukocyte receptor tyrosine kinase): 10.09% of control activity at 1uM
- PTK2B (protein tyrosine kinase 2 beta): 10.04% of control activity at 1uM
